Organism: Saccharomyces cerevisiae S288C
Source: Gene Ontology annotations
Aspect: biological process
Evidence codes: IGI genetic interaction

Genes annotated directly (2):
- RTN2 (Rtn2p): involved in, IGI with RTN1 PMID:21502358; IGI with YOP1 PMID:21502358
- RTN1 (Rtn1p): involved in, IGI with RTN2 PMID:21502358; IGI with YOP1 PMID:21502358

GO term: endoplasmic reticulum tubular network maintenance
The organization process that preserves the endoplasmic reticulum (ER) tubular network in a stable functional or structural state. The ER tubular network is the ER part that comprises the membranes with high curvature in cross-section.
Identifier: GO:0071788
Synonyms: ER tubular network maintenance
Parent terms: is a cellular component maintenance; is a endoplasmic reticulum tubular network organization
